# VA neuron (part 2 of 2)

Organism: Caenorhabditis elegans
Source: WormBase anatomy annotations
Further genes annotated only to more specific terms: 367

Neuron class of twelve motoneurons, distributed along the ventral cord, which innervate ventral body muscles.

Genes expressed here: enriched, WBPaper00030839; WBPaper00037950; WBPaper00065841, continued:
- F16C3.1 (G-protein coupled receptors family 1 profile domain-containing protein)
- F08G5.3 (BMERB domain-containing protein;Mnd1 domain-containing protein)
- asp-9 (Peptidase A1 domain-containing protein)
- gar-3 (Muscarinic acetylcholine receptor gar-3)
- pdf-1 (Pigment dispersing factor homolog pdf-1)
- twk-13 (Potassium channel domain-containing protein)
- F47F2.1 (cAMP-dependent protein kinase, catalytic subunit-like)
- iglr-1 (Ig-like domain-containing protein)
- cle-1 (Collagen alpha-1(XVIII) chain;Endostatin domain-containing protein;Fibronectin type-III domain-containing protein)
- rgef-1 (Ras guanyl-releasing protein 3)
- nssp-78 (Accessory protein 7b;Zf-C5HC2 domain-containing protein)
- F54E4.4 (ShKT domain-containing protein)
- lgc-39 (Ligand-Gated ion Channel)
- T19C4.5 (GLOBIN domain-containing protein)
- lgc-31 (Neur_chan_memb domain-containing protein;Neurotransmitter-gated ion-channel transmembrane domain-containing protein)
- K07C11.7 (Calcineurin-like phosphoesterase domain-containing protein;UPF0046 protein K07C11.7)
- twk-49 (Potassium channel domain-containing protein)
- F46C5.2 (uncharacterized protein)
- nssp-12 (Neuropeptide-Like Protein)
- F22B5.4 (Mitochondrial cytochrome c oxidase subunit VIa)
- acr-19 (AcetylCholine Receptor)
- npr-2 (G-protein coupled receptors family 1 profile domain-containing protein)
- T25B9.3 (Cystatin domain-containing protein)
- acy-2 (adenylate cyclase)
- F45E1.1 (KfrA_N domain-containing protein)
- hex-1 (Beta-hexosaminidase A)
- M03E7.1 (Major sperm protein)
- glb-15 (Globin family profile domain-containing protein)
- clc-3 (CLaudin-like in Caenorhabditis)
- unc-41 (Putative stoned B-like protein)
- glb-30 (Globin domain-containing protein)
- K01A11.1 (Spaetzle domain-containing protein)
- F55C12.4 (uncharacterized protein)
- F54F12.2 (DUF1980 domain-containing protein;PGG domain-containing protein)
- glr-4 (GLutamate Receptor family (AMPA))
- ncx-4 (Sodium/calcium exchanger membrane region domain-containing protein)
- tsp-7 (Tetraspanin)
- mig-13 (Abnormal cell migration protein 13)
- F21A9.2 (C2H2-type domain-containing protein)
- jnk-1 (Stress-activated protein kinase jnk-1)
- twk-35 (Potassium channel domain-containing protein)
- F47D12.3 (BTB/POZ domain-containing protein)
- nlp-11 (Neuropeptide-like peptide 11)
- gtnt-48 (Glycosyltransferase family 92 protein)
- dmsr-7 (G-protein coupled receptors family 1 profile domain-containing protein)
- gopc-1 (Golgi-associated PDZ and coiled-coil motif-containing protein)
- C06E7.2 (uncharacterized protein)
- F08F3.1 (uncharacterized protein)
- C47E8.3 (G-protein coupled receptors family 1 profile domain-containing protein)
- F02A9.1 (uncharacterized protein)
- arrd-26 (Arrestin C-terminal-like domain-containing protein)
- acr-24 (AcetylCholine Receptor)
- T23G4.2 (Lon proteolytic domain-containing protein)
- lron-14 (eLRR (extracellular Leucine-Rich Repeat) ONly)
- C24H12.2 (pseudo)
- tag-180 (VWFA domain-containing protein)
- unc-6 (Netrin unc-6)
- pll-1 (Phosphoinositide phospholipase C)
- C26D10.6 (G protein)
- twk-46 (Two pore potassium channel protein sup-9)
- madd-4 (Protein madd-4)
- unc-80 (Protein unc-80)
- ztf-26 (C2H2-type domain-containing protein)
- unc-129 (BMP-like protein unc-129)
- glb-22 (GLOBIN domain-containing protein;Globin domain-containing protein)
- mab-9 (T-box protein 12)

Genes expressed here: enriched, WBPaper00030839; WBPaper00037950 (258):
acy-1, aff-1, anat-1, anoh-2, aps-2, arrd-18, arrd-22, atat-2, atln-2, B0207.10, B0261.7, B0361.4, B0524.5, ben-1, blos-8, C02B8.3, C03B1.3, C03H5.6, C04A11.1, C04B4.2, C05C12.6, C05E11.3, C09F5.3, C11H1.7, C16C8.5,
C16E9.2, C17D12.5, C17E4.10, C17E7.9, C17H11.1, C17H12.10, C27C7.1, C27F2.7, C33C12.4, C38D9.2, C39F7.1, C53A5.13, C53A5.9, C54E10.6, cah-6, cal-8, calf-1, capa-1, casy-1, ccdc-149, ceh-6, cest-15, chdp-1, cka-2, clec-150,
clip-1, cmk-1, cnb-1, cnnm-3, col-17, cpar-1, cpx-1, cwn-1, cyp-33C4, ddn-1, dmd-4, dmsr-1, dpy-20, droe-8, E01G6.2, egg-4, egl-3, egl-36, eol-1, exc-6, exc-7, F09G8.5, F10E7.9, F13A2.2, F13C5.1,
F15G9.1, F18H3.1, F19C6.2, F23C8.8, F26F12.3, F28E10.1, F29A7.4, F32B5.7, F32D8.15, F35A5.8, F37D6.3, F43C9.2, F47B8.3, F47G4.4, F49H12.4, F53B1.3, F53C3.3, F54F7.6, F56F10.2, F57B7.2, F58A3.4, F58H7.5, F59B8.1, fbxa-108, fbxa-115,
fbxa-152, fbxa-167, fbxa-171, fbxa-192, fbxa-206, fbxa-94, fbxb-14, fbxl-5, feh-1, flp-13, flp-4, frm-3, frpr-11, frpr-14, gba-1, gcy-11, gcy-19, glb-18, glb-32, gln-6, glr-5, gly-2, gnrr-2, H11L12.1, H14A12.5,
H23L24.1, ida-1, ife-5, ins-1, jip-1, jkk-1, K03A1.4, K05C4.8, K08C9.1, K08E7.6, K08F11.1, kcnl-2, kin-1, klu-1, kpc-1, lact-1, lgc-30, lin-24, M176.5, magu-3, max-1, mbl-1, mcu-1, mihp-2, mtpn-1,
mtq-2, ndrr-2, ndx-1, neg-1, nhr-199, nlp-14, nlp-53, nlp-68, nlp-99, nmtn-1, npr-16, npr-20, npr-29, nssp-22, nssp-36, nssp-60, nssp-82, nssp-83, pals-33, pals-38, pcdr-1, pdl-1, pid-4, ptp-3, R01E6.7,
R08D7.5, R09H3.3, R13H4.5, rab-3, rab-37, rcs-1, rgs-1, ric-19, ric-3, rig-3, rpy-1, rskn-1, rund-1, sbt-1, scrm-3, ser-7, simr-1, snn-1, sol-1, spe-9, sqt-1, srh-177, srv-2, srv-7, ssu-2,
stg-2, syd-1, T02E9.5, T10B5.4, T14B4.8, T14G11.1, T23C6.4, T27E4.1, tag-68, tbc-16, tbc-18, tbc-8, ttbk-7, twf-2, ugt-50, unc-1, unc-10, unc-18, unc-31, unc-38, unc-57, unc-63, unc-69, unc-76, unc-79,
W02B12.13, W02C12.2, W03G11.4, W04G5.7, W06B4.1, W08F4.12, W09C3.3, Y102A5C.2, Y105C5B.20, Y106G6G.2, Y110A2AR.1, Y116F11A.6, Y119D3B.21, Y37H2A.10, Y42A5A.1, Y43F8B.20, Y44A6D.6, Y46G5A.14, Y46G5A.34, Y47D3A.5, Y47G7B.2, Y48C3A.5, Y51A2D.18, Y51H7BR.4, Y54F10BM.3,
Y59A8B.12, Y67A10A.7, Y71A12C.2, Y9C12A.1, ZC443.3, zig-5, ZK287.1, ZK792.7

Genes expressed here: enriched, WBPaper00037950 (474):
aat-1, ace-2, acr-21, adh-1, aex-6, AH9.6, apr-1, aps-3, apt-9, arl-8, arrd-17, arrd-20, arrd-6, asfl-1, asp-17, B0294.3, B0454.5, B0507.8, bath-9, bug-1, C02B10.3, C03A3.1, C04E6.7, C04G6.6, C05D12.3,
C05E11.6, C08F1.6, C08G5.7, C09E7.10, C10A4.2, C13A2.11, C14A11.2, C14A6.5, C14A6.7, C15C7.4, C17E7.12, C24D10.2, C24H12.6, C29G2.2, C29H12.6, C30F12.3, C30F12.4, C31H5.4, C32B5.7, C35C5.10, C39D10.11, C40A11.2, C40H5.2, C44B12.3, C44B12.6,
C44B12.9, C45G7.4, C46F2.1, C48B4.3, C50D2.2, C53A5.11, C53C7.5, C53D5.1, C54G6.3, C55C3.6, cab-1, cah-1, cal-6, calm-1, calu-2, ccb-1, cccp-1, cdka-1, CE7X_3.2, ceh-39, ceh-40, ceh-48, ceh-53, ceh-86, cey-2,
cfi-1, ckk-1, clec-174, clec-208, clec-232, clec-46, clec-49, cnc-5, cnp-2, cpin-1, cutl-17, cylc-1, cyp-34A6, cysl-1, D1081.4, dct-1, ddr-1, deg-1, dgk-1, DH11.5, dmsr-3, dmsr-4, dnj-24, dod-20, dod-22,
dod-24, dpff-1, dpy-23, drn-1, dsl-2, dyb-1, E02H9.3, egl-21, ehs-1, elks-1, ensh-1, F02A9.7, F02C9.1, F07G6.2, F07H5.7, F08A8.8, F10E9.10, F11C1.7, F11D5.6, F13A2.9, F14F3.5, F14F8.8, F15H10.6, F18E9.1, F20C5.6,
F21D9.8, F22E5.2, F22F1.3, F23D12.8, F25E5.16, F26C11.3, F26D11.13, F26F4.9, F28D1.6, F28F8.7, F30A10.3, F31B9.3, F32D1.7, F35D2.3, F35E8.13, F35F10.13, F35H12.1, F36D1.5, F36D4.4, F38C2.7, F39E9.6, F40A3.7, F41E6.1, F43E2.1, F43E2.11,
F45E1.2, F46C5.1, F46C8.3, F46H5.5, F47B7.5, F48E8.8, F49F1.14, F53C3.4, F53C3.5, F53C3.6, F53G12.8, F53G12.9, F54C8.6, F54C9.7, F54E4.3, F55C9.3, F55H2.5, F56C4.1, F57A8.1, F57C9.6, F59A1.6, F59B2.11, F59F5.5, fbxa-114, fbxa-129,
fbxa-135, fbxa-174, fbxa-210, fbxa-222, fbxa-46, fbxa-67, fbxa-95, fbxa-97, fbxb-41, fbxb-43, fbxb-56, fipr-17, fkh-2, flp-14, flp-27, frm-8, frpr-10, frpr-13, frpr-4, glb-2, glb-21, glb-9, glo-2, gpa-2, gpa-7,
gpla-1, grsp-3, gsp-2, gtr-1, gyg-2, H04M03.12, H10D18.5, H10E21.5, H14E04.3, ham-1, hot-7, hst-3.2, idpb-3, ife-4, ilcr-1, ins-10, ins-15, ins-28, irk-3, istr-1, K01A12.3, K01F9.2, K03A11.5, K05F1.6, K05F1.8,
K05F6.4, K07H8.12, K09C6.2, K09E9.4, K09F5.4, K10C8.4, K10C9.1, K10G9.2, K11C4.2, K12H6.10, kcnl-1, kcnl-3, kin-36, lec-12, lgc-9, lhpp-1, lim-9, lin-11, M01G12.7, M03C11.1, M04B2.7, M04C7.4, M04F3.5, magi-1, maph-1.3,
marc-4, mec-7, meg-2, men-1, mfb-1, mfsd-6, mkk-4, mpk-1, mtm-6, ncs-1, ncs-5, ncs-6, nlf-1, nlp-1, nnt-1, npr-14, npr-25, npr-3, npr-35, npr-42, npr-43, npr-8, nrsn-1, nsf-1, nspd-9,
nspf-3, nssp-15, nssp-16, nssp-41, nssp-49, nssp-52, nssp-53, nssp-62, nssp-70, nssp-74, nssp-79, nyn-1, octr-1, olrn-1, pacs-1, paf-2, pag-3, pals-39, pde-3, peli-1, pghm-1, phm-2, pph-2, ppk-2, ppm-1.H,
pqn-65, prx-6, ptb-1, ptr-5, R04D3.3, R06A10.5, R07G3.8, R10E12.2, R11H6.4, R12B2.6, R12B2.7, R12B2.8, R13D11.4, R13H7.2, rabr-2, rap-2, rgs-4, rilp-1, rsbp-1, scrm-2, sdz-32, seb-3, ser-6, sesn-1, set-9,
slc-17.1, sms-1, snap-1, snt-3, snt-4, snx-14, spe-38, spp-17, spp-23, spp-4, sprr-1, spsb-1, sqr-1, sqv-2, sra-32, sra-36, srb-16, srb-17, srbc-18, srbc-25, srbc-40, sre-14, srh-69, srlf-10, srsx-17,
srsx-31, srsy-2, srx-115, srx-14, str-96, sue-1, T03F6.9, T04A8.13, T04C9.1, T04C9.2, T05A8.1, T05H10.8, T07D10.1, T07F12.4, T07F8.1, T07F8.4, T07H3.7, T10G3.8, T12A7.2, T13F2.9, T15H9.5, T19C9.8, T19D7.5, T21E3.2, T22F7.1,
T24H10.4, T25D3.4, T26E3.10, T26H5.9, T28A11.6, T28B8.1, taf-7.2, thn-6, tli-1, tmem-132, tmie-1, tsp-20, tsp-4, ttx-3, twk-23, tyra-3, ubc-17, ubc-21, ubc-25, ubh-1, ugt-64, unc-104, unc-119, unc-13, unc-24,
unc-33, unc-64, usp-4, viro-2, W01H2.2, W04E12.4, W05H12.1, W05H12.2, W05H7.1, W06D11.3, W08E3.4, W10G6.1, Y102A5C.27, Y106G6G.4, Y119C1B.1, Y17D7C.1, Y23H5B.2, Y32B12B.1, Y35H6.3, Y38H8A.4, Y40H7A.9, Y41D4B.1, Y43F4A.3, Y43F4A.4, Y43F8C.3,
Y45F10C.6, Y47A7.2, Y47D7A.2, Y47G6A.31, Y49A3A.4, Y51H4A.13, Y51H7C.13, Y52B11A.4, Y54G2A.19, Y54G2A.44, Y54G2A.48, Y55B1BR.6, Y55F3BR.6, Y59A8B.8, Y5H2A.4, Y64G10A.10, Y67D8B.5, Y69E1A.1, Y6G8.6, Y70C5A.2, Y71A12B.11, Y71G12B.3, Y71G12B.30, Y73F8A.5, Y75B8A.37,
Y76B12C.4, Y7A5A.3, Y82E9BR.9, Y97E10AR.1, ZC15.10, ZC266.1, ZC334.12, ZC404.1, ZC449.4, ZC487.1, ZC513.2, ZC581.7, zig-1, ZK262.4, ZK262.8, ZK354.3, ZK686.6, ZK721.3, ZK757.1, ZK813.4, ZK849.1, ZK849.6, ZK945.7, zoo-1

Genes expressed here: enriched, WBPaper00037950; WBPaper00065841 (90):
- acc-1 (Acetylcholine-gated chloride channel subunit acc-1;Ligand-gated ion channel 50)
- ace-3 (Carboxylic ester hydrolase)
- acr-9 (AcetylCholine Receptor)
- acs-2 (Medium-chain acyl-CoA ligase ACSF2, mitochondrial)
- agr-1 (Agrin)
- asic-1 (Degenerin-like protein asic-1)
- B0024.3 (CX domain-containing protein)
- C08G9.1 (Activin_recp domain-containing protein)
- C09G1.4 (uncharacterized protein)
- C10A4.3 (DUF975 family protein)
- C25A6.1 (Serine/threonine-protein phosphatase)
- C45G9.8 (uncharacterized protein)
- C54G7.1 (DUF19 domain-containing protein)
- ccb-2 (SH3 domain-containing protein)
- ceh-13 (Homeobox protein ceh-13)
- cest-19 (Carboxylesterase type B domain-containing protein)
- cho-1 (High-affinity choline transporter 1)
- cut-3 (Cuticlin-3)
- cutl-15 (ZP domain-containing protein)
- egl-5 (Homeobox protein egl-5)
- exp-1 (Gamma-aminobutyric acid receptor exp-1)
- F11C1.4 (Lipid droplet-associated hydrolase)
- F21D5.9 (C2H2-type domain-containing protein)
- F23C8.13 (PDZ domain-containing protein)
- F29B9.12 (uncharacterized protein)
- F32B5.2 (Glycoprotein)
- F38B6.6 (Protein O-mannosyl-transferase F38B6.6)
- F38G1.3 (Protein quiver)
- F46C5.4 (uncharacterized protein)
- F53F8.6 (uncharacterized protein)
- F55C5.6 (pseudo)
- F59A6.2 (50S ribosomal protein L29)
- fmil-1 (GAIN-B domain-containing protein)
- frpr-19 (G-protein coupled receptors family 1 profile domain-containing protein)
- frpr-5 (G-protein coupled receptors family 1 profile domain-containing protein;G_PROTEIN_RECEP_F1_2 domain-containing protein)
- gnrr-1 (G-protein coupled receptors family 1 profile domain-containing protein)
- gnrr-4 (G-protein coupled receptors family 1 profile domain-containing protein)
- H14E04.2 (Winged helix-turn-helix domain-containing protein)
- K03H6.5 (G-protein coupled receptors family 1 profile domain-containing protein)
- K09F6.10 (DNA-directed DNA polymerase)
- kvs-1 (BTB domain-containing protein)
- lgc-33 (Neurotransmitter-gated ion-channel ligand-binding domain-containing protein)
- lgc-57 (Glycine receptor subunit beta-type 4)
- marc-5 (RING-CH-type domain-containing protein)
- mig-39 (HAT C-terminal dimerization domain-containing protein;Zinc finger BED domain-containing protein 39)
- mihp-1 (MIP-1-5)
- nep-26 (Neprilysin)
- npr-19 (G-protein coupled receptors family 1 profile domain-containing protein)
- npr-30 (G-protein coupled receptors family 1 profile domain-containing protein)
- npr-37 (G_PROTEIN_RECEP_F1_2 domain-containing protein)
- npr-5 (G-protein coupled receptors family 1 profile domain-containing protein)
- npr-7 (G-protein coupled receptors family 1 profile domain-containing protein)
- nssp-20 (Activin_recp domain-containing protein)
- oig-5 (Ig-like domain-containing protein)
- poml-2 (Arylesterase)
- R07D5.2 (G-protein coupled receptors family 1 profile domain-containing protein)
- R10E11.5 (Apolipoprotein A1/A4/E domain protein)
- rfc-1 (Replication factor C subunit 1)
- rhgf-1 (Guanine nucleotide exchange factor)
- rrc-1 (GTPase-activating protein rrc-1)
- soem-1 (Protein soem-1)
- sphr-1 (G-protein coupled receptors family 1 profile domain-containing protein)
- syg-2 (Nephrin;Synaptogenesis protein syg-2)
- T01C1.4 (Ovule protein)
- T05C1.2 (Protease III)
- T05E11.7 (pseudo)
- T05F1.8 (Phosphate carrier protein, mitochondrial)
- talp-3 (TALPid3 (TALPID3) functional homolog)
- tba-9 (Tubulin alpha chain)
- tiam-1 (DH domain-containing protein)
- tmc-1 (Transmembrane channel-like protein 1)
- twk-17 (Potassium channel domain-containing protein)
- twk-39 (Potassium channel domain-containing protein)
- twk-43 (Potassium channel domain-containing protein)
- twk-48 (Potassium channel domain-containing protein)
- unc-55 (Nuclear hormone receptor unc-55)
- unc-75 (RRM domain-containing protein)
- W05E10.5 (GATA zinc finger domain-containing protein 14-like)
- W06F12.2 (Zinc finger protein)
- Y105E8A.1 (Glutaredoxin domain-containing protein)
- Y73E7A.3 (Solute carrier family 35 member F1;Solute carrier family 35 member F2)
- Y76B12C.9 (NUP50 domain-containing protein)
- zag-1 (Zinc finger E-box-binding homeobox protein zag-1)
- zig-10 (Ig-like domain-containing protein)
- zig-8 (Zwei Ig domain protein zig-8)
- ZK1067.4 (Transmembrane protein 151 homolog)
- ZK353.10 (Cell division protein FtsL)
- ZK622.5 (Cadherin domain-containing protein)
- ZK673.11 (Protein aurora borealis)
- ZK742.6 (uncharacterized protein)

Genes expressed here: enriched, WBPaper00065841 (192):
K01A11.8, F21A9.1, aqp-2, Y46H3C.5, T28D6.4, unc-49, exp-2, Y73B6A.1, B0198.3, F31F7.2, T08G5.13, odr-2, pry-1, tag-4, hlh-31, tlp-1, H08M01.1, Y106G6E.8, T01G1.2, dhs-16, C56G2.4, ZK930.7, K09F6.15, Y92H12BL.4, ZC13.10,
F16B4.7, pugs-6, flp-18, cdh-1, zyx-1, ZK54.3, unc-62, rabr-3, mec-9, linc-35, nssp-21, hot-8, pop-1, cpna-5, rsa-2, mab-5, C13A2.12, linc-136, Y46H3C.7, nlp-71, C09G5.13, vab-23, abts-3, spe-47, cyts-1,
gtnt-3, unc-82, F59A7.14, nlp-7, daf-37, nssp-30, nlr-1, EGAP4.1, hlh-32, Y37F4.1, igcm-1, nssp-48, hlh-17, F09F9.5, ZC581.3, trhr-1, irk-2, T10C6.16, dop-2, Y18H1A.18, lgc-4, smd-1, F22F1.2, fbxb-67, mom-5,
C24H12.1, nlp-58, F10C2.3, F15G9.6, F26E4.3, fbxb-69, T10C6.7, flp-9, F27B3.6, rhgf-2, gem-4, ugt-65, F41F3.10, B0391.8, C45G9.15, ncam-1, acs-24, B0563.18, Y53F4B.51, K09F6.6, dmsr-2, T04C9.7, rol-6, C24H12.11, blos-2,
mec-1, acs-20, lgc-42, ZK1073.2, sulp-2, VM106R.1, ctbp-1, pax-2, mbr-1, acr-17, str-187, flp-11, epac-1, sod-4, ugt-48, ckr-1, W10C4.1, F02E9.10, T28F12.1, M7.12, Y75B8A.44, mgl-3, eff-1, tag-196, hhat-1,
cutl-23, C15F1.2, K09F6.14, vab-7, vnut-1, T19C3.3, Y34B4A.10, anp-1, B0391.14, K09F6.9, lect-2, acr-18, K09F6.13, sfrp-1, ckr-2, frpr-21, F32D8.7, srlf-17, egl-23, F46A8.11, let-756, cdc-25.2, Y39A3B.1, slc-36.2, rabr-4,
mab-7, prkl-1, sem-4, Y46D2A.6, del-9, crb-3, cpg-7, selt-1.2, C05B5.4, F46A8.9, ZK757.2, Y40C5A.4, T28D6.5, F14B4.1, inx-1, C18B2.2, F08G5.19, glb-7, H43I07.4, tag-89, lin-39, gbb-2, C26G2.2, tag-52, gpdh-1,
ndnf-1, C50E3.6, nlp-13, F11C1.10, zzz-1, ZK353.4, ZK673.5, try-7, C06E2.9, dop-3, linc-165, lip-1, dyc-1, tmc-2, K02G10.5, ceh-12, F08G12.3

Identifier: WBbt:0005339
Parent terms: is a motor neuron; is a cholinergic neuron
Child terms with annotated genes: VA12 (751); VA11 (351); VA10 (346); VA9 (163); VA8 (201); VA7 (201); VA6 (201); VA5 (201); VA4 (365); VA3 (447); VA2 (366); VA1 (593)
